# IBOGAINE

Organism: Homo sapiens
Source: Probes & Drugs

Targets (12):
- GRIN2C (glutamate ionotropic receptor NMDA type subunit 2C): biochemical pActivity 5.28
- OPRK1 (opioid receptor kappa 1): biochemical pActivity 4.6
- OPRM1 (opioid receptor mu 1): biochemical pActivity 5.42
- GRIN2B (glutamate ionotropic receptor NMDA type subunit 2B): biochemical pActivity 5.28
- GRIN3A (glutamate ionotropic receptor NMDA type subunit 3A): biochemical pActivity 5.28
- SLC6A4 (solute carrier family 6 member 4): biochemical pActivity 6.23; cellular pActivity 5.4
- GRIN2D (glutamate ionotropic receptor NMDA type subunit 2D): biochemical pActivity 5.28
- GRIN3B (glutamate ionotropic receptor NMDA type subunit 3B): biochemical pActivity 5.28
- SIGMAR1 (sigma receptor chaperone 1): biochemical pActivity 5.07
- GRIN1 (glutamate ionotropic receptor NMDA type subunit 1): biochemical pActivity 5.28
- GRIN2A (glutamate ionotropic receptor NMDA type subunit 2A): biochemical pActivity 5.28
- SLC6A3 (solute carrier family 6 member 3): biochemical pActivity 5.39
